Organism: Gallus gallus
Source: Gene Ontology annotations
Aspect: biological process
Evidence codes: IEA electronic annotation

Genes annotated directly (2):
- IFT20 (intraflagellar transport 20): involved in, IEA
- CBL (Cbl proto-oncogene): involved in, IEA

GO term: regulation of platelet-derived growth factor receptor-alpha signaling pathway
Any process that modulates the frequency, rate or extent of platelet-derived growth factor receptor-alpha signaling pathway.
Identifier: GO:2000583
Synonyms: regulation of alphaPDGF receptor signaling pathway; regulation of PDGF receptor-alpha signaling pathway; regulation of platelet-derived growth factor receptor-alpha signalling pathway
Parent terms: is a regulation of platelet-derived growth factor receptor signaling pathway
Regulates: regulates platelet-derived growth factor receptor-alpha signaling pathway
